Organism: Homo sapiens
Source: DisGeNET, all sources
Class: Finding

Score 0.1 to 0.3 (17):
- BMP2 (bone morphogenetic protein 2)
- BMPR1B (bone morphogenetic protein receptor type 1B)
- RUNX2 (RUNX family transcription factor 2)
- DVL1 (dishevelled segment polarity protein 1)
- DVL3 (dishevelled segment polarity protein 3)
- GATA1 (GATA binding protein 1)
- GJA1 (gap junction protein alpha 1)
- HOXD13 (homeobox D13)
- IGF2 (insulin like growth factor 2)
- ROR2 (ROR family WNT receptor 2)
- RBBP8 (RB binding protein 8, endonuclease)
- TFAP2B (transcription factor AP-2 beta)
- WNT5A (Wnt family member 5A)
- GDF5 (growth differentiation factor 5)
- PUF60 (poly(U) binding splicing factor 60)
- NIN (ninein)
- H19 (H19 imprinted maternally expressed transcript)

Disease: Short middle phalanx of the 5th finger
UMLS: C1834060
